adult ipc-2a neuron
Drosophila melanogaster, Alliance of Genome Resources curated wild-type expression

Adult ipc-2 neuron that has a large nucleus, more similar in size to those of ipc-1 cells than other ipc-2 cells. Unlike other ipc-2 cells and similar to the ipc-1 cells, it also expresses dimmed, tachykinin and short neuropeptide F (Kahsai et al., 2010).

Identifier: FBbt:00048312
Parent terms: is a adult ipc-2 neuron; is a sNPF neuron; is a tachykinin neuron

Genes expressed here (4):
- ITP (Ion transport peptide): (adult stage, in situ reporter) PMID:20628603
- Tk (Tachykinin): (adult stage, in situ reporter) PMID:20628603
- dimm (dimmed): (adult stage, in situ reporter) PMID:20628603
- sNPF (short neuropeptide F precursor): (adult stage, in situ reporter) PMID:20628603
